Regulator: DNMT1 (DNA methyltransferase 1)
Species: Homo sapiens
Database: RegNetwork

Targets (46):
- CDKN2B (cyclin dependent kinase inhibitor 2B)
- TIMP3 (TIMP metallopeptidase inhibitor 3)
- CASP8 (caspase 8)
- CDH1 (cadherin 1)
- MGMT (O-6-methylguanine-DNA methyltransferase)
- CDKN2A (cyclin dependent kinase inhibitor 2A)
- TRIM27 (tripartite motif containing 27)
- CXCR4 (C-X-C motif chemokine receptor 4)
- SFRP5 (secreted frizzled related protein 5)
- ESR1 (estrogen receptor 1)
- TNFRSF10B (TNF receptor superfamily member 10b)
- HDAC1 (histone deacetylase 1)
- RB1 (RB transcriptional corepressor 1)
- HDAC2 (histone deacetylase 2)
- KIR2DL3 (killer cell immunoglobulin like receptor, two Ig domains and long cytoplasmic tail 3)
- EED (embryonic ectoderm development)
- HMGB1 (high mobility group box 1)
- GAD1 (glutamate decarboxylase 1)
- BAG1 (BAG cochaperone 1)
- TERT (telomerase reverse transcriptase)
- SUV39H1 (SUV39H1 histone lysine methyltransferase)
- MSH2 (mutS homolog 2)
- TSG101 (tumor susceptibility 101)
- MBD2 (methyl-CpG binding domain protein 2)
- RUNX3 (RUNX family transcription factor 3)
- CBX1 (chromobox 1)
- PROM1 (prominin 1)
- PCNA (proliferating cell nuclear antigen)
- VEGFA (vascular endothelial growth factor A)
- DMAP1 (DNA methyltransferase 1 associated protein 1)
- RELN (reelin)
- BIRC5 (baculoviral IAP repeat containing 5)
- EPCAM (epithelial cell adhesion molecule)
- RGS10 (regulator of G protein signaling 10)
- DNMT3A (DNA methyltransferase 3 alpha)
- DAXX (death domain associated protein)
- EZH2 (enhancer of zeste 2 polycomb repressive complex 2 subunit)
- IL32 (interleukin 32)
- DNMT1 (DNA methyltransferase 1)
- TP53 (tumor protein p53)
- RASSF1 (Ras association domain family member 1)
- DYNLL1 (dynein light chain LC8-type 1)
- DNMT3B (DNA methyltransferase 3 beta)
- BMP2 (bone morphogenetic protein 2)
- IL3 (interleukin 3)
- SFRP1 (secreted frizzled related protein 1)
